Term: prostate gland epithelium
Species: Homo sapiens
Database: TISSUES (Jensen lab), knowledge channel; confidence from 1 to 5
Description: Normal prostatic epithelium is composed of basal and luminal cells.
Identifier: BTO:0002397
Parent terms: is a epithelium; part of prostate gland
Aspect: BrendaTissueOBO

Genes annotated directly: confidence 4, UniProtKB-RC (448):
A2M ABCB5 ABHD17A ACP3 ACTA1 ACTG2 ADAMTSL1 ADCK5 ADGRG1 ADRA1A ADRA1D ADRB2 AGBL1 AIF1 AIG1 AKT1S1 ALG5 ALS2CL ANKMY2 ANKRD23 ANO4 ANTXR1 AP3M1 AR ARG2
ARHGAP27 ARHGEF10 ARHGEF12 ARHGEF26 ARMC10 ARPC4 ARPC4-TTLL3 ASXL1 ATG4A ATP2C2 ATP5MK ATP6AP2 ATRIP AURKAIP1 AZGP1 BCAP29 BCL9L BLVRA BMPR1B BMX BSPRY C11orf52 C18orf32 C5orf46 CALML4
CAP2 CARHSP1 CBFA2T2 CCDC40 CCDC6 CCNG1 CELA2A CELA3A CENPP CGAS CHD1L CHMP4A CKS1B CLDN5 CMPK2 CMTM6 CNOT7 COA7 COMMD4 COX17 COX20 COX7A2L CPNE4 CS CST6
CSTF3 CTNNA1 CTRB2 CTSF CTSL CTSZ CUL2 CWF19L2 CXCL10 CYP4F22 DAZAP1 DCBLD2 DDI2 DDX52 DGKE DHX15 DMPK DNAAF19 DNAJC25 DPP4 DPY19L3 DRG1 DUOXA1 EBPL EDNRB
EIF5A ELOVL7 ENDOV ENPP3 EPHX2 EPS8L2 ERGIC2 ERLIN2 ESR2 ETAA1 F3 FAM162A FAM24B FCER1A FGF8 FHOD1 FKBP15 FOLH1 FSCN3 G3BP1 GABPB1 GAPT GBP3 GCNT2 GIMAP2
GLIPR2 GLT8D2 GNAQ GOLPH3 GPR157 GPS1 GPX2 GRB7 GRINA GRIPAP1 GRK5 GTF2B HAS3 HECTD3 HEXIM2 HGD HINT1 HNMT HOXB13 HPGD HPSE2 HS3ST1 HSD17B2 HSD17B6 HSPBAP1
IFIT1 IFNGR1 IKBIP IL11 IL13RA2 IL17RE ILDR1 INPP4B IRX4 ITGA4 ITPRID2 IWS1 J3QL51_HUMAN KANSL1L KAT7 KCNN4 KGD4 KLC4 KLK11 KLK2 KLK3 KLK7 KRCC1 KRT80 LCP1
LCP2 LEPROT LGALS8 LIG3 LIG4 LNX1 LOC440335 LRFN4 LTF LUM LZTS2 MAGEA3 MANEAL MAP7D3 MARVELD3 MBD1 MED20 MED31 MFSD1 MGST1 MICAL2 MLLT10 MON2 MRPS18A MRRF
MSMP MT1H MTBP MTREX MUC6 MYL2 NAA38 NBL1 NEDD4L NKX3-1 NOG NPPA NR2C2 NSUN3 NT5C3A NTF4 NUDT16L1 ODF2L OR51E1 OR51E2 ORAI1 ORMDL2 OTUD7B OTULIN P2RX2
P2RY12 PAFAH2 PAK1IP1 PAXIP1 PCDHB13 PCM1 PDE11A PDE5A PDE9A PDGFC PDK2 PEF1 PFDN2 PFDN4 PFKP PHC2 PHETA1 PHF19 PIGB PIH1D2 PIK3C2G PIN4 PIP PLA2G2A PLEKHM3
PLPP1 PNMA1 PNRC2 POTED POTEE PPIB PPM1M PPP1CB PPP1R3F PPT1 PRAC1 PRELID2 PRLR PRNP PRSS1 PRSS8 PSMA1 PSMC1 PTGDS PTN PTPRG PUS10 PUS7L QTGAL RAB27B
RAB37 RABIF RANBP9 RANGRF RARRES2 RASL12 RASSF6 RBM25 RBM28 RBM44 RBPMS2 RCAN3 RDH11 RET RLN1 RLN2 RNASE1 RNASEK RNF14 RNF144B RPL17 RPL21 RPL31 RPL35 RPL41
RPLP2 RPS11 RPS17 RPS26 RPS28 RSRC1 RUSF1 S100A4 S100Z SACK1H SARNP SAXO6 SCAF11 SCAPER SCARB1 SDF4 SEL1L3 SEMG1 SERBP1 SERPINB5 SFXN1 SH2D4A SHARPIN SHISA3 SIKE1
SIRT1 SLA2 SLC10A7 SLC16A10 SLC25A27 SLC25A3 SLC25A45 SLC26A2 SLC2A4RG SLC2A5 SLC39A2 SLC45A3 SLC4A4 SLCO2A1 SLIRP SMAD3 SMCO3 SMIM14 SMN1 SMN2 SNRNP70 SOX12 SP8 SPC25 SPDEF
SPHK2 SPMIP8 SRP14 SRPX SRSF7 SSR3 ST14 STEAP2 STOX1 SUB1 SULF1 SUMF1 SUMF2 SUPT20H SUSD2 TAF5 TCAP TECR TES TFAP2A TGFB3 TGFBR1 TGM4 TGOLN2 THAP12
TLL1 TLR2 TLR5 TMEM11 TMEM126A TMEM156 TMEM168 TMEM182 TMEM254 TMEM68 TMEM71 TMPRSS2 TNFRSF10D TNFRSF6B TOB1 TOMM6 TP63 TRA2A TRAPPC2 TRMT10C TRMT112 TRPC4AP TRPM4 TRPM8 TRPS1
TSC22D3 TSPAN31 TWF1 TYW1 UBE2E2 UBE2G1 UBE3B UGT2B17 UTP15 UTP6 VANGL1 VCL VCPKMT VDR VIP VIPR1 VPS35 VPS37A VTCN1 VWA1 WASHC3 WDR83OS WFDC1 WNT7B ZBTB10
ZBTB46 ZBTB8A ZFPM2 ZGLP1 ZMYND19 ZNF100 ZNF18 ZNF207 ZNF300 ZNF385A ZNF385B ZNF510 ZNF552 ZNF567 ZNF577 ZNF580 ZNF626 ZNF746 ZNF776 ZNF814 ZNF879 ZNHIT3 ZWILCH
